Organism: Homo sapiens
Source: Enrichr library Rummagene kinases
Set type: gene sets mined from supplementary tables of open-access papers
Resource: https://rummagene.com/

Genes (23):
- ARL6IP1 (ARL6 interacting reticulophagy regulator 1)
- OAZ1 (ornithine decarboxylase antizyme 1)
- CHAC1 (ChaC glutathione specific gamma-glutamylcyclotransferase 1)
- ARF1 (ARF GTPase 1)
- UBE2M (ubiquitin conjugating enzyme E2 M)
- LYPLA2 (lysophospholipase 2)
- MTHFD2 (methylenetetrahydrofolate dehydrogenase (NADP+ dependent) 2, methenyltetrahydrofolate cyclohydrolase)
- HSPA1A (heat shock protein family A (Hsp70) member 1A)
- HS3ST1 (heparan sulfate-glucosamine 3-sulfotransferase 1)
- RALY (RALY heterogeneous nuclear ribonucleoprotein)
- CAMK2D (calcium/calmodulin dependent protein kinase II delta)
- MAFF (MAF bZIP transcription factor F)
- IER3 (immediate early response 3)
- ARL5B (ARF like GTPase 5B)
- TOX3 (TOX high mobility group box family member 3)
- PLPP2 (phospholipid phosphatase 2)
- ZFP91 (ZFP91 zinc finger protein, atypical E3 ubiquitin ligase)
- CLIC1 (CLIC family member 1)
- UBQLN1 (ubiquilin 1)
- PPDPF (pancreatic progenitor cell differentiation and proliferation factor)
- TAF10 (TATA-box binding protein associated factor 10)
- ZFAND5 (zinc finger AN1-type containing 5)
- USP10 (ubiquitin specific peptidase 10)

Set: PMC7553275-ppat.1008851.s008.xlsx-UP HS Genes overlap-Common To Jejunum And Colon MAP3K14
Study: PMC7553275
